# regulation of morphogenesis of an epithelium

Organism: Drosophila melanogaster
Source: Gene Ontology annotations
Aspect: biological process
Evidence codes: IMP mutant phenotype

Any process that modulates the frequency, rate or extent of morphogenesis of an epithelium.

Genes annotated directly (1):
- flw (flapwing): involved in, IMP PMID:22133918

Identifier: GO:1905330
Synonyms: regulation of epithelium morphogenesis
Parent terms: is a regulation of anatomical structure morphogenesis
Regulates: regulates morphogenesis of an epithelium
